GO term: somatic diversification of immunoglobulins
Species: Homo sapiens
Database: Gene Ontology annotations
Description: The somatic process that results in the generation of sequence diversity of immunoglobulins.
Identifier: GO:0016445
Synonyms: somatic diversification of antibodies
Parent terms: is a somatic diversification of immune receptors; part of immunoglobulin production
Child terms with annotated genes: somatic diversification of immunoglobulins involved in immune response (19); somatic hypermutation of immunoglobulin genes (10); somatic recombination of immunoglobulin gene segments (25)
Aspect: biological process
Evidence codes: IDA direct assay; IEA electronic annotation; IMP mutant phenotype

Genes annotated directly (2):
- CTNNBL1 (catenin beta like 1): involved in, IMP PMID:18722174
- AICDA (activation induced cytidine deaminase): involved in, IDA PMID:18722174; IEA

Further genes annotated to more specific terms (37):
- CD40LG (CD40 ligand)
- BATF (basic leucine zipper ATF-like transcription factor)
- EXOSC3 (exosome component 3)
- SMC4 (structural maintenance of chromosomes 4)
- RNF168 (ring finger protein 168)
- SHLD1 (shieldin complex subunit 1)
- POLQ (DNA polymerase theta)
- HSPD1 (heat shock protein family D (Hsp60) member 1)
- MCM3AP (minichromosome maintenance complex component 3 associated protein)
- NCAPH (non-SMC condensin I complex subunit H)
- HMCES (5-hydroxymethylcytosine binding, ES cell specific)
- CYREN (cell cycle regulator of NHEJ)
- PMS2 (PMS1 homolog 2, mismatch repair system component)
- NFKBIZ (NFKB inhibitor zeta)
- MSH2 (mutS homolog 2)
- SHLD3 (shieldin complex subunit 3)
- NBN (nibrin)
- EXOSC6 (exosome component 6)
- SANBR (SANT and BTB domain regulator of CSR)
- MLH1 (mutL homolog 1)
- CCR6 (C-C motif chemokine receptor 6)
- RNF8 (ring finger protein 8)
- YY1 (YY1 transcription factor)
- MAD2L2 (mitotic arrest deficient 2 like 2)
- PRKDC (protein kinase, DNA-activated, catalytic subunit)
- TCF3 (transcription factor 3)
- PCYT1A (phosphate cytidylyltransferase 1A, choline)
- XRCC4 (X-ray repair cross complementing 4)
- MSH3 (mutS homolog 3)
- NHEJ1 (non-homologous end joining factor 1)
- MSH6 (mutS homolog 6)
- REV1 (REV1 DNA directed polymerase)
- SHLD2 (shieldin complex subunit 2)
- SAMHD1 (SAM and HD domain containing deoxynucleoside triphosphate triphosphohydrolase 1)
- POLL (DNA polymerase lambda)
- SMC2 (structural maintenance of chromosomes 2)
- LIG4 (DNA ligase 4)
